Organism: Homo sapiens
Source: ChEA3 tissue library, osteoblast
Content: genes co-expressed with the factor in samples of this tissue

Co-expressed genes (300):
FIGNL1, DCLRE1B, RBL1, GPRIN1, CCNE2, RMI1, E2F8, BRCA2, BRCA1, TOPBP1, EXO1, PACSIN2, DTL, RP11-381E24.1, BRI3BP, CTD-2116N17.1, CPAP, C4orf46, PAQR4, SASS6, CCDC15, FANCM, MCM10, KNTC1, MCM4,
GSTCD, CEP128, NUP205, NUP58, TCF19, CNOT9, MCM6, SMC3, ALG10, FANCA, EIF4H, CBX5, UHRF1, SRSF1, USP1, TUBB, AGPAT5, SORD, SUPT16H, SMC2, WDHD1, POLQ, LIN54, DNMT1, NUP153,
KPNB1, BRIP1, TUBGCP3, ATAD2, GNG2, CENPO, HIC2, C18orf54, DCK, DHX9, PDSS1, CORO1A, ZNF367, MMS22L, MSH6, DDIAS, PRPF4, STIL, RFC1, NCAPG2, MYB, SHCBP1, SSRP1, CLN6, EZH2,
NUP62, NUP188, CARMIL2, PFKP, BARD1, BLM, POLA1, ATAD5, TUBB3, CBX2, PDCD11, CAMK2A, POP1, SMARCA4, KREMEN2, TUBB6, FBXO45, NCAPD3, SENP1, BMS1, BUD13, PLK4, ZNF280B, DLAT, POLD3,
WDR76, PTPRN, IPO4, KIF24, RFWD3, FANCC, PRPS2, TICRR, ZNF887P, ORC1, ERCC6L, FBXO5, NUP50, KDM4D, TOP3A, SEC23B, NEMP1, UBR7, DCPS, VARS1, MCM8, RTTN, TFDP1, MED22, PPAT,
TSN, ERFE, SLC25A15, RAD54L, GJC1, ZW10, ARPC1A, POLE, ZGRF1, USP37, TAF5, TRA2B, KIF21B, TPM3, NCAPG, TUBA1C, HDHD5, PTPRF, RRM1, PEG10, KIFC1, MCMBP, LMNB2, NUP155, FNDC10,
NUP43, HAUS2, KDM2B, DNA2, TAGLN2, PIGW, SF3B2, WDR4, URB2, CDC25A, NDC1, CSTF2, SLBP, CABLES2, CFL1, PARP1, CIP2A, CDC5L, PAK1, CEP152, QNG1, CKAP5, ACLY, KIF20B, MKI67,
RAD18, RP11-15H20.8, LMNB1, ESPL1, REEP4, TIMELESS, FAM111B, NSD2, RBM14, CHEK1, NCS1, GEN1, ERI2, FANCB, KNL1, CASP2, CCAR2, NOTUM, SLC19A1, SLF1, TMEM201, KIF11, HNRNPUL1, TATDN2, BEND3,
QSOX2, NELFB, TMEM164, RNF4, FANCD2, BAZ1B, VDAC1, FARSB, CNTFR, RRP1B, TBC1D10B, KIF14, CDCA7, TTC4, ANLN, ADNP2, CDCA2, CSTF2T, TOMM40, RP13-685P2.7, ALKBH2, TLE3, KCNG1, CCNF, NEDD1,
CTCF, HMGXB4, MCM3, ULBP3, MSN, PASK, OBI1, E2F1, PKMYT1, SPIN4, MYO19, PAICS, CDC7, DONSON, DDX21, MTFR2, BRME1, ENTREP2, TCF3, NOC2L, GTF2H3, XPO6, NUP214, FLNC, AP2M1,
ZNF473, CIT, CHD1L, PRKDC, CS, BRPF1, CPNE2, AARS1, RUMY4, LGI2, NAP1L4, PALB2, SH3GL1, C1orf74, UCHL5, MELK, UTP20, PDXP, ZNF92, HPDL, INCENP, PTDSS1, CDC6, TTI1, SKA1,
RBM10, TLCD3A, HOMER2, POLR1E, GTSE1, AUNIP, NOSTRIN, LRRCC1, FERMT1, EME1, PFAS, PLAUR, EDA, NAA15, TDP1, WDR5, SMPD4, PRC1, RAD54B, NOLC1, ZBTB9, RADX, ANAPC1, TMTC4, CD300A

Transcription factor: ZNF730 (zinc finger protein 730)
